lpar1
Homo sapiens, Harmonizome dataset GeneRIF Biological Term Annotations

lysophosphatidic acid receptor 1. The integral membrane protein encoded by this gene is a lysophosphatidic acid (LPA) receptor from a group known as EDG receptors. These receptors are members of the G protein-coupled receptor superfamily. Utilized by LPA for cell signaling, EDG receptors mediate diverse biologic functions, including proliferation, platelet aggregation, smooth muscle contraction, inhibition of neuroblastoma cell differentiation, chemotaxis, and tumor cell invasion. Two transcript variants encoding the same protein have been identified for this gene [provided by RefSeq, Jul 2008] (NCBI Entrez Gene Database, 1902)

Set type: biological term
Association: gene-biological term associations from literature-supported statements describing functions of genes
Measurement: association by literature curation

Genes (3):
ADGRE5, LPAR1, RHO
